Organism: Homo sapiens
Source: Harmonizome dataset GeneRIF Biological Term Annotations
Set type: biological term
Association: gene-biological term associations from literature-supported statements describing functions of genes
Measurement: association by literature curation

Genes (212):
RET, JAK2, UXT, BCL2, SMARCB1, CXCL12, LMNA, F3, ELF2, HES1, SARM1, MMP1, NFATC4, F5, DSC2, PDE4D, PTEN, CCND1, DRD3, SHBG, SNCA, WARS1, PTTG1, SRC, HSPA4,
GHRL, IL21, MTOR, MAGEA3, HLA-DRB1, ACHE, PDGFRB, DKK1, HLA-B, CASP10, PARP1, NFKB1, CDT1, COMT, ROCK2, CD86, JUND, ROCK1, TRPM8, GSK3B, EEF2, ATF3, PKD1, MCL1, TNF,
PMAIP1, AR, IL25, CD274, STK10, CYP11B1, DLG1, HMOX1, MAPK7, NEIL1, ARAP2, RAC3, TP63, LINC-PINT, EDN1, SUN1, MAPK13, KIF11, MMP2, IFNG, TLR4, TNFRSF10B, RAC1, APP, JUNB,
CYTH1, AMFR, CEBPB, MCM9, RUNX1, SMAD3, PPP2R2A, KIT, ANXA1, DUSP1, PTPN13, FOXF2, NOS3, SEMA7A, TERT, PLK1, F10, RICTOR, CDCP1, LEPR, TNFRSF1B, DAB1, AKT1, PGR, NEDD9,
PSEN1, GRHL3, RDX, BCL2L11, YARS1, PKD2, TGFBR1, PIGR, ZEB2, STK11, CKAP4, PAK2, PEBP1, SLC16A4, IL17A, PRKCA, KCNA2, ERBB4, MSN, CFH, ABCB1, SCN4A, ESR1, DRD2, KCNK4,
BMP2, AICDA, TP73, CDK11B, ZDHHC2, FOXP1, F2, TP53, USF1, BCL2L1, TGM2, MAP3K1, CRMP1, IL6, SP1, PAK1, APOA5, MAPK1, PTH1R, TREX1, STAT3, ATM, AKT2, SLC16A1, MAPK14,
PTGS2, MR1, CDC42, SPRY1, SPRY4, NFAT5, IVL, IMP3, MAD1L1, LCK, POU5F1, SMAD2, ITPR1, ACAP1, CTLA4, RPS6KB1, IL10, CPSF6, CYP11B2, EIF2AK2, IGF1, CXCR4, PTPN11, H2AX, TGFB1,
BAK1, HSP90AA1, PRKCZ, SCRIB, TSLP, TNFSF11, CD80, PARG, DIAPH1, BAX, NR5A1, DSG2, ZEB1, ITGB2, MAPK3, CERS6, TM6SF2, FAS, NEWENTRY, ICAM1, IL18, CSF1R, CUL5, PPP2R2D, RHOB,
WDR77, PRKCI, ITGB1, SUN2, NTHL1, WASF1, HLA-DQB1, APOC3, EZR, HDLBP, IGF2R, LCAT

Gene set: opposing
